asparaginyl-tRNA aminoacylation
Bos taurus, Gene Ontology annotations

The process of coupling asparagine to asparaginyl-tRNA, catalyzed by asparaginyl-tRNA synthetase. The asparaginyl-tRNA synthetase is a class-II synthetase. The activated amino acid is transferred to the 3'-OH group of an asparagine-accetping tRNA.

Identifier: GO:0006421
Parent terms: is a tRNA aminoacylation for protein translation
Child terms with annotated genes: mitochondrial asparaginyl-tRNA aminoacylation (1)
Aspect: biological process
Evidence codes: IBA biological aspect of ancestor; IEA electronic annotation

Genes annotated directly (1):
- NARS1 (asparaginyl-tRNA synthetase 1): involved in, IEA; IBA

Further genes annotated to more specific terms (1):
DARS2
